Organism: Homo sapiens
Source: Harmonizome dataset DisGeNET Gene-Disease Associations
Set type: disease
Association: gene-disease associations curated from genetic association studies
Measurement: genetic association by data aggregation from genome-wide association and other genetic association studies

Genes (24):
- ALX3 (ALX homeobox 3)
- C2CD3 (C2 domain containing 3 centriole elongation regulator)
- CEP120 (centrosomal protein 120)
- DDX59 (DEAD-box helicase 59)
- DHCR7 (7-dehydrocholesterol reductase)
- DVL1 (dishevelled segment polarity protein 1)
- DVL3 (dishevelled segment polarity protein 3)
- DYNC2H1 (dynein cytoplasmic 2 heavy chain 1)
- DYNC2I1 (dynein 2 intermediate chain 1)
- DYNC2I2 (dynein 2 intermediate chain 2)
- FLNA (filamin A)
- FRAS1 (Fraser extracellular matrix complex subunit 1)
- FREM2 (FRAS1 related extracellular matrix 2)
- FZD2 (frizzled class receptor 2)
- GRIP1 (glutamate receptor interacting protein 1)
- IFT80 (intraflagellar transport 80)
- MCTP2 (multiple C2 and transmembrane domain containing 2)
- NEK1 (NIMA related kinase 1)
- NXN (nucleoredoxin)
- OFD1 (OFD1 centriole and centriolar satellite protein)
- RIPK4 (receptor interacting serine/threonine kinase 4)
- ROR2 (ROR family WNT receptor 2)
- WDR35 (WD repeat domain 35)
- WNT5A (Wnt family member 5A)

Gene list: Bifid Tongue
Tongue with a median apical indentation or fork. (Human Phenotype Ontology, HP_0010297)
Link: https://www.disgenet.org/browser/0/1/0/C0266111
